Organism: Homo sapiens
Source: Human Phenotype Ontology gene annotations

Genes with this phenotype in their diseases (1):
- LEMD3 (LEM domain containing 3): Buschke-Ollendorff syndrome (OMIM:166700)

Phenotype: Femoral osteopoikilosis
Multiple multiple, small, well-defined radiodense foci of cortical-like bone in the medullary space parallel to the trabeculae located in the femur. The loci correspond to condensations of the lamellar trabeculae on histology.
Identifier: HP:6000943
Synonyms: Femoral slcerotic foci; Sclerotic foci of the femur
Parent terms: is a Abnormal femur morphology
